Organism: Mus musculus
Source: miEAA, GO Annotations indirect mature

microRNAs (8):
mmu-miR-1905, mmu-miR-190a-5p, mmu-miR-30a-5p, mmu-miR-30b-5p, mmu-miR-30c-5p, mmu-miR-30d-5p, mmu-miR-30e-5p, mmu-miR-541-5p

microRNA set: intercellular canaliculus (GO:0046581)
